GO term: outer dynein arm
Species: Danio rerio
Database: Gene Ontology annotations
Description: Outer arm structure present on the outer doublet microtubules of ciliary and flagellar axonemes. Outer dynein arms contain 2-3 heavy chains, two or more intermediate chains and a cluster of 4-8 light chains. Inner and outer dynein arms have different functions in the generation of microtubule-based motility.
Identifier: GO:0036157
Synonyms: outer dynein arm complex
Parent terms: is a axonemal dynein complex
Aspect: cellular component
Evidence codes: IBA biological aspect of ancestor

Genes annotated directly (1):
- dnai2b (dynein, axonemal, intermediate chain 2b): part of, IBA
